cerebral cortex
Homo sapiens, Harmonizome dataset TISSUES Experimental Tissue Protein Expression Evidence Scores

The surface layer of gray matter of the cerebrum that functions chiefly in coordination of sensory and motor information. (BRENDA Tissue and Enzyme Source Ontology, BTO_0000233)

Set type: tissue
Association: protein-tissue associations by integrating evidence from experimental studies
Measurement: association by data aggregation

Genes (1119):
MAP1A, MAP1B, DDI1, DST, NRIP1, NUMA1, CYRIB, GPI, BSN, HAUS8, NHERF4, USF2, NCF1, AHNAK, PPP1R16B, AHNAK2, MYH9, MYO5C, FASN, CLTCL1, SYTL2, NEFM, INA, CLTC, DMXL2,
SLC17A7, GBX2, SRCIN1, GDI1, EEF1A1, EEF1A2, H1-4, TPI1, TSPYL1, IFNB1, MAP6, ENO2, COX6A1, MBP, EEA1, HSPG2, RPL4, PTGIR, FTH1, FLNA, TUBB, PSAP, MYF5, MYF6, MYOD1,
ATP5F1B, ATP5F1D, FUS, OMG, PRNP, PTGDS, ACTB, UBB, UBC, ARL6IP1, UBR4, DLG4, PYGB, APLP1, NEFL, NRGN, TOMM20, SPTB, ATP1A3, DPYSL2, SLC35B2, MX2, MX1, PLP1, PCDH9,
RPL32, SDF4, ATP1B2, LRPPRC, RAB3A, GFAP, MT-ATP8, CLU, HTT, NPM1, PTMAP7, RPL41, SEPTIN3, PTMS, NDRG2, NUCLEOLIN, SLC22A17, USH1C, EEF2, SYNJ1, SYNJ2, MRFAP1, MEG3, ARF3, CKB,
HSP90AB1, STXBP1, STXBP2, RPL10, MYOG, GABARAPL3, S100B, PCSK1N, MYO18A, TUBA4A, CST3, HSPA8, FOXC1, TMSB4XP4, KIF5A, RPL21, SLC1A2, PEA15, ALDOC, ABAT, KRTAP2-2, NR1D1, CALM2, CALM1, PTPN11,
CAMKK2, PECR, ATP5F1C, RAB3GAP2, PSMB4, PSMB2, VPS13A, VPS13C, BEX4, BEX2, BEX1, SNAP91, RALBP1, PPP3CA, RPL12, MTCH1, SYT1, SYT4, SYT5, SYP, DRC7, ODAD4, ENO1, GHITM, VGF,
MAP1S, RPL18A, EPB41L1, EPB41L3, PPT1, SHANK1, GABBR1, NLGN2, XRCC5, XRCC6, FTL, ACACA, ACACB, BACC1, CYFIP2, SPRYD3, KLHDC3, CPLX2, HLA-B, ACTN2, BEX3, ACTN4, ADGRL1, FAIM2, COX5A,
TRMT112, PDXK, RTN1, NPTXR, HPCA, NKX6-2, TUBA1C, TUBA1B, TUBA1A, EEIG1, MOBP, CALR, CYP2D6, PFN2, DCXR, CYTH2, THRA, FLRT2, TLE5, HSPA4L, MOG, RGS4, TMEM242, DDA1, MARCHF10,
CKMT1B, SMARCC2, SLC38A2, STIP1, VSNL1, SCN1B, UBA52, HNRNPA0, HNRNPA1, HSPD1, CTSB, CTSD, UBA6, PDP1, UBA1, PHF23, GLUL, SCD5, NRCAM, USP11, RHBDD2, KLC2, TSPYL4, VWF, NUDC,
CNBP, BASP1, YWHAQ, YWHAH, YWHAB, YWHAG, YWHAE, LRRC4, PLD3, RPSA2, PPIA, NAA50, TF, DCTN3, DCTN1, HNRNPL, ABCB1, GOLGB1, SNRNP200, MAP2, MAP7, MAP4, CAMLG, SERPINI1, MAPT,
AARS1, SIRPA, TRAPPC1, UBTF, KLK6, COPS5, SST, DYNLL1, DYNLL2, EGR1, DNASE1L1, WBP2, WBP1, SNCG, SNCB, DNPEP, NSA2, DDX24, BAP1, RPL37A, AP2B1, OCIAD1, SH3GLB2, CHI3L1, SOD1,
MAPK9, NEDD8, SHISA4, RAB5C, RAB5B, COX6C, TMEM130, CLDND1, RABAC1, RPS26, RPS27, RPS24, RPS25, RPS23, RPS20, RPS21, RPS28, RPS29, TMBIM6, KIF3C, TMSB4X, WDR7, SNX32, NREP, PEBP1,
CBX6, SNURF, PGK1, PRAF2, PCMT1, SLAIN1, OS9, ARPP19, HNRNPK, HNRNPM, HNRNPC, HIPK2, GARS1, SERINC1, SERINC3, CAMTA2, OTUB1, CNTNAP1, OAZ1, RPL8, RPL9, RPL6, RPL5, RPL3, SCD,
ACO2, ITM2C, BRWD1, CAMK2A, TAGLN3, ITM2B, VPS52, RTBDN, EPRS1, EDF1, FIS1, PCP4, QDPR, HSPA1A, LAPTM4A, AQP4, RACK1, BSCL2, TNR, UBL5, SV2A, SV2B, ARNT2, TESPA1, MT2A,
PSMD4, DKK3, HDAC2, CTNNA2, SYN1, UBE2L3, ZC3H13, ZC3H18, GRIN1, DHX9, GRINA, B2M, LRPAP1, RFPL1, APP, PMS2P5, SBDS, AP2A1, BRD2, AKIRIN1, SRRM2, DYNC1LI2, PKD1, PRKACG, PRKACB,
OGDH, PEG10, H3-3B, H3-3A, BIN1, KASH5, ATP6V0A1, ATP5F1A, CITED2, LMNA, MARCKS, SPTBN1, APOD, APOE, PREPL, PTPRZ1, CCSAP, CHN1, LMNB2, MRPS22, PMP2, TTYH1, TTYH2, TTYH3, ERMN,
ATP5ME, ATP5PD, ME2, CPE, KRT10, MIA3, CMTM2, ALDH1L1, GNG3, SMARCE1, ARHGAP45, B4GALT5, HSPB1, HDLBP, ARFGEF2, ARFGEF3, KARS1, ATP5IF1, TMEM54, SNN, CFAP95, DMTN, MCF2, PRPF8, PIP4K2B,
TMSB10, BABAM1, AGRN, NAP1L2, NAP1L3, NAP1L5, CANX, TYRO3, ANKRD36, AK1, TBCB, ENDOD1, SKP1, USP22, NSG2, ERP29, ARHGEF9, ARHGEF2, DDX5, DDX1, SCN3B, HLA-E, AMER2, IPO5, PAQR8,
SHTN1, AP1S2, ATP5MF, SF1, NAE1, ZNF532, PURA, GSK3A, FGF17, KCNJ10, DAZAP2, MRFAP1L1, PKM, H3-4, ATP6V0B, ATP6V0C, LAMP1, PARP1, EIF3C, BCAS1, CD81, BNIP3L, LIMK1, PIK3R1, NCAM1,
NCAM2, REEP2, ARL6IP5, MAPK8IP1, MAPK8IP2, MAPK8IP3, LONP1, PRKAR1A, TKT, CELSR2, PTPN5, BTF3, CCNI, GABRG2, HMGB1, ENHO, KRABD3, KIF18B, EIF3A, ATP6V1C1, INPP5K, RBM8A, CBR1, ANXA6, HEPACAM,
RPL35A, THY1, CAMK2N1, HYOU1, GATM, GNB1, SS18L2, UCHL1, FAM171B, FLNB, FLNC, LETM1, NPEPPS, RAB7A, HNRNPH1, HNRNPUL2, PAIP2, FOXG1, SLC35E3, HOXD11, KIF1A, KIF1B, DEFB125, CACNG7, SLC25A23,
TMEM87A, GPD2, NEFH, EIF4EBP2, PSAT1, CLASP2, CLASP1, IQSEC1, GPRASP1, GIT1, SPARC, DBNDD2, BMERB1, CIRBP, DBI, PRDX2, PRDX1, CSNK2B, FXYD6, FXYD1, GPRC5B, RCN2, RHOB, RHOA, NCS1,
NPR3, GRM3, NR2F1, NABP2, MAST3, RNASE1, CNTN2, RPL37, RPL31, DGKZ, GADD45GIP1, ENC1, FLOT1, ANK2, NDUFB9, NDUFB8, ANKRD40, KANSL1, CDK5R1, TP53INP2, SH3GL2, UGGT1, P4HB, GABARAP, ABCA2,
CIZ1, RPH3A, TNFSF4, TPPP, MYL6, STK31, PEG3, MAP2K1, TCEAL2, TCEAL4, SYNGR1, LUZP6, ATP2A2, GAP43, FBXL16, RETREG2, ATP1A2, ATP1A1, MLF2, RAC1, VCL, VCP, TUBG1, CLCN4, NPTX1,
MTURN, RASSF2, CAP1, MPZ, CYRIA, IL6ST, HSP90B1, CAMSAP2, LIMD2, CDK16, B3GNT6, GNAS, GET3, PLEKHM2, UBE2O, ROGDI, SLC44A2, ACTR2, NAPB, NAPA, LARP1, LARP6, EIF1, S100A1, PMS2P1,
BRI3BP, IFI6, RPS3A, LGI3, ENSA, MAGED1, SGTB, PFDN5, PDE4DIP, HMGN2, CRIP2, PSME3IP1, MDM2, CD63, CIT, MTA1, WSB2, SPP1, CA11, CD74, ARPP21, PNRC2, GNAO1, GAPDH, SLC3A2,
FSCN1, VARS1, EIF4G2, CACNB3, CACNB1, ZNF518B, RPL38, RPL39, RPL34, RPL35, RPL30, ATF4, B3GALT2, BHLHE40, BSG, SARS1, TSC22D1, PPP1R8, IARS1, NDUFA3, NDUFA8, EIF5, MEA1, CSE1L, PSIP1,
MTHFD1L, SCAF8, COA3, ALYREF, MOAP1, VAMP1, VAMP2, HSPH1, PLEKHB1, WASF1, WASF3, YWHAZ, HECTD4, SIRT2, SNAP25, CCT2, MIR9-1HG, ATN1, TOB1, ATP1B1, RPL27A, FABP7, PGAM1, GABRA1, GRIA2,
DOCK3, SELENOW, EML6, OLFM1, RPL13A, BCL7B, APEX1, NSMF, NNT, HEXIM1, TNC, CHGB, PNISR, AP3D1, CLPTM1, NUDT4, RPLP2, RPLP0, PHF24, ARHGAP35, PJA2, DDR1, CRMP1, UNC13A, NUP210L,
HADHA, AADACL2, LMO3, MARCHF6, PID1, MATR3, VSTM2A, PDZD9, VXN, NRAS, PPP1R1B, NF1, MICALL1, SLIRP, DYNC1H1, PZP, DDN, LAMC3, LAMC1, MTSS2, MDH2, MDH1, PNMA1, SRP14, RUNDC3A,
C17orf58, MAP7D1, GABBR2, CAPNS1, QKI, SLC25A3, RTN4, RTN3, RAMAC, ATXN7L3, PCDHB6, NBEA, EHD3, GLUD2, GLUD1, PDIA3, MUC2, DNASE1L3, SPMIP2, PPP1R9B, NANOS1, PRICKLE1, ADO, JUNB, H2AC12,
CELF5, CELF2, ERG28, CD14, DDB1, MADD, CHAMP1, ACTG1, CUTA, HPCAL4, LDOC1, SCG5, SCG3, BYSL, LCE1D, CARD14, SLC6A1, FMNL1, MAPRE3, SEPTIN5, SEPTIN4, SEPTIN7, SEPTIN2, YARS1, SARAF,
ST13, SPOCK2, CSRP1, ATP6V1F, ATP6V1A, ALB, NFE2L1, SRMS, MLLT11, SOX9, SOX4, INHBB, GOLGA7, TRAP1, RAD23A, CRYAB, LDHA, LDHB, CFL2, CFL1, CAMKV, COX4I1, ATP6V0E2, UQCRC1, GJA1,
NDRG1, NDRG3, NDRG4, SRSF5, SRSF6, SRI, NTRK2, SAP18, NHP2, AKAP1, PCLO, DNAJC6, SORT1, NRN1, RNF157, ATP6V1B2, GUK1, ARHGDIA, HBA2, NDUFS1, NDUFS3, NDUFS5, NDUFS7, ATP9A, CLTA,
TMEM59L, AAK1, NCAN, SULT4A1, IFITM2, COX7A1, MTHFD1, TRIO, FEZ1, ATP6AP1, ATP6AP2, ACOT7, RBBP4, TENT4A, PPP2R5B, COX7C, GNAI2, PCDHB14, RPS11, RPS16, RPS15, RPS14, RPS19, RPS18, RRAGA,
PTPRS, PTPRN, EIF4A2, PCDHB13, SLC25A12, COX6B1, RAB11A, RAB11B, IRF7, RDX, DHCR24, PARK7, VIM, AP2M1, AGL, AGT, MAL, ARF1, RAB11FIP3, CLIP3, PAK1, CUL2, TMSB4XP8, PTP4A2, PA2G4,
POLR2E, POLR2A, POLR2K, ZIC3, MIR1244-1, CDK4, CDK5, CDK9, PRKCB, PRKCG, PRKCZ, KCNAB2, RPL15, TOMM34, RPL11, RPL13, RPL18, RPL19, MORF4L2, NSF, F8A2, BRSK1, BTBD8, SYVN1, TPTE,
L1CAM, PPP2R1A, MIF, ADAR, SF3A1, SNCA, SLC9A6, C12orf57, A2M, PRRT2, FAU, HNRNPA2B1, PCBP1, TRIR, SPARCL1, MYO6, TUBB2A, TUBB2B, ATP5PB, GABARAPL1, GABARAPL2, CDK5R2, CLSTN1, CLSTN3, ATP2B2,
IDS, SORL1, ID2, SERBP1, ELOB, MON1A, SEPTIN11, AP3B1, AP3B2, PPP1CA, SRP9, NUCB1, PTN, NGRN, CASKIN1, HIVEP2, PGRMC1, DDX17, HSBP1, PABPC1L2A, COPA, H2AC21, WBP11, COX8A, ZNF358,
ARL8A, CNTN1, FAM107A, FIBP, RNF187, SYT11, ATP6V1G2, RTL8C, GPM6A, GPM6B, RPS27A, TAF10, LAMA1, LAMA2, LAMA5, DYNLRB1, ABR, ST6GALNAC6, NCDN, BHLHE41, LY6E, CYC1, SCAMP5, TSPAN3, TSPAN7,
RASD1, HSP90AA1, NNAT, HSPA4, HSPA9, PPP2R2C, HNRNPDL, TTR, ZNF609, RPS4X, SLC25A6, SLC25A4, KIF5B, KIF5C, IARS2, USP48, TPRG1L, RPS7, RPS6, RPS5, RPS3, RPS2, VDAC1, RPS9, RPS8,
RPSA, RPL29, RPL28, RPL27, RPL26, TRIM37, TPP2, ATCAY, HIP1R, GTF2I, SLC1A3, SF3B2, CNIH2, ADD1, STX1A, STX1B, DPP7, GOT2, GOT1, STMN4, STMN1, STMN3, STMN2, BCAN, TECR,
DUSP7, DUSP3, CNP, SEMA4A, SUMO3, PDS5B, HTRA1, SPCS2, LDB1, TPT1, CADM3, SATB1, PIP5K1C, APLP2, STUB1, PRRC2C, PRRC2B, PRRC2A, CLDN11, C1GALT1, FKBP8, AK5, GPX4, SPTAN1, EIF4H,
EIF4B, PI4KA, SND1, RPL10A, USP7, BLCAP, LINGO1, MYO5A, COA8, MT3, ALDOA, TMOD2, NFIX, CALM3, RPL17P9, RSF1, AKR1B1, S100A10, H3-5, NDFIP1, TOMM7, ZFP36, LGALS1, ISCU, COXFA4,
RPLP1, NME7, PGAM4, JUND, RPS15A, C1orf56, RETSAT, TMA7, RPL36A, RPS13, PLEKHA7, REC114, BPHL, NFKBIA, PPP2CB, PMP22, DSTN, HSPA5, DUSP1
